Cutaneous Melanoma
Homo sapiens, DisGeNET, all sources

UMLS: C0151779
Class: Neoplastic Process

Score 0.3 or more (41):
BAP1, CDKN2A, MITF, BRAF, CDK4, KIT, NRAS, TP53, XPC, PTEN, RAC1, RAF1, CTNNB1, GNA11, HRAS, PIK3CA, MAP2K2, ERCC3, PPP6C, MAP2K1, ERCC2, CCND1, RET, AKT1, ERCC4,
ERCC5, STK11, CNR1, CREB1, NF1, PDGFRA, ALK, CUX1, DDB2, ERBB4, GNAQ, PAK1, XPA, TRRAP, STAG2, JMJD6

Score 0.1 to 0.3 (59):
- GRM1 (glutamate metabotropic receptor 1)
- MC1R (melanocortin 1 receptor)
- TYR (tyrosinase)
- EZH2 (enhancer of zeste 2 polycomb repressive complex 2 subunit)
- SF3B1 (splicing factor 3b subunit 1)
- MTAP (methylthioadenosine phosphorylase)
- CXCR4 (C-X-C motif chemokine receptor 4)
- ARNT (aryl hydrocarbon receptor nuclear translocator)
- KRAS (KRas proto-oncogene, GTPase)
- ERBB2 (erb-b2 receptor tyrosine kinase 2)
- FANCA (FA complementation group A)
- OCA2 (OCA2 melanosomal transmembrane protein)
- PLA2G6 (phospholipase A2 group VI)
- CNOT9 (CCR4-NOT transcription complex subunit 9)
- FTO (FTO alpha-ketoglutarate dependent dioxygenase)
- PIGU (phosphatidylinositol glycan anchor biosynthesis class U)
- AHR (aryl hydrocarbon receptor)
- ARAF (A-Raf proto-oncogene, serine/threonine kinase)
- ATM (ATM serine/threonine kinase)
- B2M (beta-2-microglobulin)
- CDH1 (cadherin 1)
- CREBBP (CREB binding lysine acetyltransferase)
- CYP1B1 (cytochrome P450 family 1 subfamily B member 1)
- CYP21A2 (cytochrome P450 family 21 subfamily A member 2)
- MTOR (mechanistic target of rapamycin kinase)
- GNAS (GNAS complex locus)
- GPR37 (G protein-coupled receptor 37)
- IDH1 (isocitrate dehydrogenase (NADP(+)) 1)
- IRF3 (interferon regulatory factor 3)
- MX2 (MX dynamin like GTPase 2)
- MYC (MYC proto-oncogene, bHLH transcription factor)
- NFIC (nuclear factor I C)
- PIK3R1 (phosphoinositide-3-kinase regulatory subunit 1)
- POLH (DNA polymerase eta)
- VDR (vitamin D receptor)
- WHR1 (winged helix repair factor 1)
- GPRC5A (G protein-coupled receptor class C group 5 member A)
- HDAC4 (histone deacetylase 4)
- SF3B2 (splicing factor 3b subunit 2)
- SYNE2 (spectrin repeat containing nuclear envelope protein 2)
- WDPCP (WD repeat containing planar cell polarity effector)
- CRNKL1 (crooked neck pre-mRNA splicing factor 1)
- CDKAL1 (CDKAL1 threonylcarbamoyladenosine tRNA methylthiotransferase)
- TASOR2 (transcription activation suppressor family member 2)
- FBXW7 (F-box and WD repeat domain containing 7)
- STN1 (STN1 subunit of CST complex)
- CLPTM1L (CLPTM1 like)
- DOCK8 (dedicator of cytokinesis 8)
- BCL2L12 (BCL2 like 12)
- KNSTRN (kinetochore localized astrin (SPAG5) binding protein)
- PPARGC1B (PPARG coactivator 1 beta)
- TTC7B (tetratricopeptide repeat domain 7B)
- RMDN2 (regulator of microtubule dynamics 2)
- C11orf65 (chromosome 11 open reading frame 65)
- CYP1B1-AS1 (CYP1B1 antisense RNA 1)
- FMN1 (formin 1)
- LINC-PINT (long independently transcribed non-coding RNA, p53 induced transcript)
- CASC11 (cancer susceptibility 11)
- LINC01505 (long independently transcribed non-coding RNA 1505)

Score below 0.1, mostly text-mined (407):
MAP2K7, MDM2, CD274, BCL2, CMM, GSTM1, PTGS2, VEGFA, GSTT1, IL10, TERT, XRCC3, BRCA1, BRCA2, CSF2, CTLA4, EGF, TRPM1, MT-CO2, PDCD1, XRCC1, CD163, ZHX2, SLC45A2, MIR21,
H3P10, ASIP, CD68, CDK2, GC, GNA12, GRN, HLA-DQB1, IGF1, IL2, MCAM, MLH1, MMP1, MAPK3, STAT3, TYRP1, VEGFC, NES, RASSF1, MTCO2P12, LOC110806263, APAF1, APEX1, FAS, AQP1,
CASP8, CDKN2B, CDKN3, CSPG4, EGFR, EIF1AX, FASN, GDNF, GSTP1, HIF1A, HLA-C, HTC2, ICAM1, IFNA1, IFNA13, IL4, IL6, CXCL8, LAMC2, MAP2, MCM7, MDM4, MMP9, NBN, NNMT,
PAX3, PITX1, PRTN3, RNF2, S100A13, S100B, SLN, SOX10, TFAP2A, TNF, PLAA, PRDX6, TUBB3, YAP1, KDM5B, DBF4, SMUG1, CADM1, SYF2, GOLM1, STX17, NLRP2, PRDM16, PPP1R2C, MINDY4,
MIB2, MIR221, SERPINA3, ACO1, PLIN2, PARP1, ADRB2, ALPP, APC, XIAP, FASLG, ATF1, ATP2B4, BAX, BDNF, BLM, BMP4, CASP3, CASP10, RUNX3, CCNF, CD27, CD44, CD63, CDK6,
CDK9, CDKN1A, CDKN2C, CTAG1B, CTSK, CYP19A1, CYP27B1, DES, DNMT1, DUSP6, E2F1, ESR2, F9, FABP7, FBLN1, FGF2, FGFR3, VEGFD, FLI1, GAPDH, GBP1, GEM, GFAP, CBLIF, GNAO1,
GOLGA4, PDIA3, GSTM2, HGF, HLA-A, HLA-DQB2, HLA-DRB1, HOXC11, HSP90AA1, IFNB1, IFNG, IFNW1, IGF2, IGF2R, IL1RN, IL2RA, TNFRSF9, IL18, IRF4, ISG20, JAK3, KIR3DL1, LAG3, LEP, LIF,
LIG4, LNPEP, SMAD7, MAGEA1, MAGEA2, MCM3, MCM4, MCM6, RAB8A, MET, MELTF, MGMT, MKI67, MMP2, MMP12, MRC1, MSH2, MSR1, MT1A, MUTYH, MYB, NEK2, NFKB1, NME1, NOS2,
NPY, NTRK1, PAX7, PCNA, CDK16, PDK1, PDPK1, SERPINF1, PIN1, PLA2G1B, PLA2G2A, PLK1, PLP2, POLE, POMC, PPIA, PRKACG, PRKCE, TAS2R38, PTCH1, PVR, RAD51B, KDM5A, REG1A, RIT1,
RNASEL, RORA, RXRA, S100A1, S100A8, SATB1, CCL18, CCL19, CCL21, CCL22, CCL25, CXCL5, SDC2, CXCL12, SDHD, SLC16A1, SNCA, SOD2, SOX4, SOX11, SPINT1, SPP2, SPP1, SRC, SRY,
ABCC8, TAFAZZIN, TCF21, CRIPTO, CRIPTO3, TEAD1, TEAD4, TGFA, THBS1, TIMP3, TLR2, TLR4, TOP2A, TTC4, TYMS, UBE2B, VCAM1, VIM, WNT2B, ZNF23, PRDM2, CCDC6, NCOA3, CHAF1B, RECK,
PPM1D, KMO, TP63, NCOA1, HYAL2, ADAM9, NRP2, PROM1, KYNU, BTRC, MAP3K14, SOCS3, TMSB10, AURKB, MAGI1, LRAT, PTTG1, CNOT8, GSTO1, ATG5, CLOCK, PSMD6, TLK1, RBX1, SH2B3,
CHAF1A, FARP1, NDRG1, SEC23A, DCTN2, MRPL28, DCTN6, CCL27, HCP5, SUB1, STIP1, FERMT2, CHEK2, RASSF8, CILK1, SNW1, PLEKHM2, SYNE1, PRAME, SLC7A11, BRMS1, CHD5, FOXP1, HPGDS, NXT1,
CNOT7, ERVW-1, CD207, FOXP3, DERA, ANGPTL4, ING4, EGFL7, DTL, INPP5K, ING3, EQTN, CDCA8, GLT8D1, PBK, MUC13, SLC12A9, ACKR3, PELI1, MIB1, PREX1, MYH7B, CIP2A, TP53AIP1, GOLPH3,
VSIR, NFKBIZ, CDK15, VEPH1, PREX2, SPHKAP, CD276, MAGED4B, MAP1LC3B, GRWD1, AKT1S1, MAML2, DCTN5, FOXD2-AS1, ABCC11, NAV2, NACC1, SLC24A4, OVOS2P, KIF18B, AGR3, REXO6P, SPAAR, LINC00518, CTAG1A,
MAGEA2B, ABCB5, MALAT1, MIR106B, MIR137, MIR146A, MIR17, MIR185, MIR186, MIR200A, MIR203A, MIR23A, MIR29C, MIR31, MIR34A, OVOS1P, CCDC88C, EIF2AK4, MIR135B, MIR330, MIR367, MIR497, RASSF10, MIR608, MAGED4,
MIR664A, LINC00963, ERVK-20, ERVK-18, FOXD3-AS1, ERVK-32, H3P9
